Organism: Mus musculus
Source: Rat Genome Database disease ontology annotations
Evidence codes: IMP mutant phenotype; ISO sequence orthology

Genes annotated directly (4):
- Cma1 (chymase 1, mast cell): ISO PMID:15723097
- Il4 (interleukin 4): treatment, ISO PMID:24372369
- Mif (macrophage migration inhibitory factor (glycosylation-inhibiting factor)): ISO PMID:11126199
- Nod2 (nucleotide-binding oligomerization domain containing 2): IMP PMID:20679225

Further genes annotated to more specific terms (28):
- Alk (anaplastic lymphoma kinase)
- Cbl (Cbl proto-oncogene)
- Ccl1 (C-C motif chemokine ligand 1)
- Ccl11 (C-C motif chemokine ligand 11)
- Ccl17 (C-C motif chemokine ligand 17)
- Ccl2 (C-C motif chemokine ligand 2)
- Ccl22 (C-C motif chemokine ligand 22)
- Ccl26 (C-C motif chemokine ligand 26)
- Ccl4 (C-C motif chemokine ligand 4)
- Cxcl10 (C-X-C motif chemokine ligand 10)
- Cxcl9 (C-X-C motif chemokine ligand 9)
- Erf (Ets2 repressor factor)
- Gdnf (glial cell line derived neurotrophic factor)
- Gfra1 (glial cell line derived neurotrophic factor family receptor alpha 1)
- Il13 (interleukin 13)
- Il5 (interleukin 5)
- Nras (Nras proto-oncogene, GTPase)
- Ppp1cb (protein phosphatase 1 catalytic subunit beta)
- Ptpn11 (protein tyrosine phosphatase, non-receptor type 11)
- Ranbp2 (RAN binding protein 2)
- Shoc2 (Shoc2, leucine rich repeat scaffold protein)
- Sod2 (superoxide dismutase 2, mitochondrial)
- Sos1 (SOS Ras/Rac guanine nucleotide exchange factor 1)
- Stat3 (signal transducer and activator of transcription 3)
- Tlr3 (toll-like receptor 3)
- Tlr9 (toll-like receptor 9)
- Vtn (vitronectin)
- Ywhaz (tyrosine 3-monooxygenase/tryptophan 5-monooxygenase activation protein, zeta polypeptide)

Disease: Granuloma
A relatively small nodular inflammatory lesion containing grouped mononuclear phagocytes, caused by infectious and noninfectious agents.
Identifier: DOID:9002019
Synonyms: Granulomas
Parent terms: is a lymphoproliferative syndrome; is a Pathologic Processes
Child terms with annotated genes: Churg-Strauss syndrome (6); Giant Cell Granuloma (7); Pyogenic Granuloma (2); Respiratory Tract Granuloma (12); Granuloma, Foreign-Body (1); Plasma Cell Granuloma (2)
